Disease: HYPOTONIA, HYPOVENTILATION, IMPAIRED INTELLECTUAL DEVELOPMENT, DYSAUTONOMIA, EPILEPSY, AND EYE ABNORMALITIES
Species: Rattus norvegicus
Database: Rat Genome Database disease ontology annotations
Description: An autosomal recessive neurodevelopmental syndrome characterized by global developmental delay, poor or absent speech, hypotonia, variable ocular movement and visual abnormalities, and respiratory difficulties, including hypoventilation, and sleep apnea.
Identifier: DOID:9003689
Synonyms: HIDEA; P4HTM-RELATED CONDITION
Parent terms: is a syndrome; is a Multiple Abnormalities
Evidence codes: ISO sequence orthology

Genes annotated directly (1):
- P4htm (prolyl 4-hydroxylase, transmembrane): ISO from OMIM; ISO from ClinVar PMID:25741868; ISO PMID:30940925
